mitochondrion inheritance
Candida dubliniensis CD36, Gene Ontology annotations

The distribution of mitochondria, including the mitochondrial genome, into daughter cells after mitosis or meiosis, mediated by interactions between mitochondria and the cytoskeleton.

Identifier: GO:0000001
Synonyms: mitochondrial inheritance
Parent terms: is a organelle inheritance; is a mitochondrion distribution
Aspect: biological process
Evidence codes: IEA electronic annotation

Genes annotated directly (1):
- CD36_35300 (uncharacterized protein): acts upstream of or within, IEA
